Curated Gene Ontology annotations of one organism
Evidence codes: EXP inferred from experiment

homocysteine desulfhydrase activity (molecular function, GO:0047982)
- mgl (L-methionine gamma-lyase): enables, EXP PMID:12123816

methionine gamma-lyase activity (molecular function, GO:0018826)
- mgl: enables, EXP PMID:12123816

Organism: Fusobacterium polymorphum
